Set: CD8+ Mucosal-Associated Invariant T cell(CD8+ MAIT) Blood Human
Species: Homo sapiens
Database: Enrichr library CellMarker 2024
Set type: marker genes of a cell type
Resource: http://bio-bigdata.hrbmu.edu.cn/CellMarker/

Genes (9):
CD4, CD8A, CD8B, SLC4A10, NCR3, RORC, KLRB1, ZBTB16, RORA
